Transcription factor: ETV5 (ETS variant transcription factor 5)
Organism: Homo sapiens
Source: TFLink, small- and large-scale evidence (part 1 of 3)

Targets (11546):
A1BG A2M AAAS AACS AADAT AAGAB AAK1 AAMDC AAMP AANAT AAR2 AARD AARS1 AARS2 AARSD1 AASDH AASS AATF ABAT ABCA1 ABCA10 ABCA2 ABCA3 ABCA5 ABCA6
ABCA7 ABCB10 ABCB6 ABCB7 ABCB8 ABCB9 ABCC10 ABCC11 ABCC12 ABCC2 ABCC3 ABCC4 ABCC5 ABCC6 ABCC9 ABCD1 ABCD3 ABCD4 ABCE1 ABCF1 ABCF2 ABCF3 ABCG1 ABCG2 ABCG4
ABHD1 ABHD10 ABHD11 ABHD12 ABHD13 ABHD14A ABHD14A-ACY1 ABHD14B ABHD15 ABHD16A ABHD17A ABHD17B ABHD17C ABHD18 ABHD2 ABHD3 ABHD4 ABHD5 ABHD8 ABI2 ABITRAM ABL1 ABL2 ABLIM1 ABLIM2
ABLIM3 ABR ABRAXAS1 ABRAXAS2 ABT1 ABTB1 ABTB2 ABTB3 ACAA1 ACAA2 ACACA ACACB ACAD10 ACAD11 ACAD8 ACAD9 ACADM ACADS ACADSB ACADVL ACAP2 ACAP3 ACAT1 ACAT2 ACBD3
ACBD4 ACBD5 ACBD6 ACBD7 ACCS ACD ACER2 ACER3 ACHE ACIN1 ACKR2 ACLY ACO1 ACO2 ACOT11 ACOT12 ACOT13 ACOT6 ACOT7 ACOT8 ACOT9 ACOX1 ACOX2 ACOX3 ACOXL
ACP1 ACP2 ACSF2 ACSF3 ACSL1 ACSL3 ACSL4 ACSL6 ACSS1 ACSS2 ACSS3 ACTA1 ACTA2 ACTB ACTG1 ACTL6A ACTL6B ACTL8 ACTMAP ACTN1 ACTN3 ACTN4 ACTR10 ACTR1B ACTR2
ACTR3 ACTR3B ACTR3C ACTR6 ACTR8 ACVR1 ACVR1B ACVR1C ACVR2A ACVR2B ACVRL1 ACY1 ACY3 ACYP1 ACYP2 ADA ADAM10 ADAM11 ADAM15 ADAM17 ADAM19 ADAM22 ADAM28 ADAM32 ADAM9
ADAMTS1 ADAMTS13 ADAMTS14 ADAMTS3 ADAMTS6 ADAMTS9 ADAMTSL4 ADAMTSL5 ADAP1 ADAP2 ADAR ADAT1 ADAT2 ADAT3 ADCK1 ADCK5 ADCY3 ADCY6 ADCY7 ADCY9 ADD1 ADD3 ADGB ADGRA3 ADGRB2
ADGRB3 ADGRE2 ADGRE3 ADGRE5 ADGRF3 ADGRG1 ADGRG3 ADGRG6 ADGRG7 ADGRL1 ADGRL2 ADGRL4 ADGRV1 ADH4 ADH5 ADH6 ADHFE1 ADIPOR2 ADIRF ADISSP ADK ADM ADM2 ADNP ADNP2
ADO ADORA2A ADORA2B ADPGK ADPRHL1 ADPRM ADPRS ADRA1B ADRA1D ADRA2C ADRB1 ADRM1 ADSL ADSS1 ADSS2 ADTRP AEBP1 AEBP2 AEN AFAP1L1 AFDN AFF1 AFF4 AFG1L AFG2A
AFG2B AFG3L2 AFMID AFP AFTPH AGAP1 AGAP3 AGBL2 AGBL3 AGBL5 AGFG1 AGFG2 AGGF1 AGK AGL AGMAT AGO1 AGO2 AGO3 AGPAT1 AGPAT3 AGPAT5 AGPS AGRN AGT
AGTPBP1 AGXT AHCTF1 AHCY AHCYL1 AHCYL2 AHDC1 AHI1 AHNAK AHNAK2 AHRR AHSA1 AHSA2P AHSG AIDA AIFM2 AIFM3 AIG1 AIM2 AIMP1 AIMP2 AIP AIRIM AJAP1 AJUBA
AK1 AK2 AK3 AK4 AK5 AK6 AK7 AK9 AKAIN1 AKAP1 AKAP10 AKAP11 AKAP12 AKAP19 AKAP5 AKAP7 AKAP8 AKAP8L AKAP9 AKIP1 AKIRIN1 AKIRIN2 AKNAD1 AKR1A1 AKR1B1
AKR1B10 AKR1C1 AKR1C3 AKR1D1 AKR7A2 AKT1 AKT1S1 AKT2 AKT3 AKTIP ALAD ALAS1 ALB ALCAM ALDH18A1 ALDH1A2 ALDH1B1 ALDH1L1 ALDH1L2 ALDH2 ALDH3A2 ALDH3B1 ALDH4A1 ALDH5A1 ALDH6A1
ALDH7A1 ALDH9A1 ALDOA ALG1 ALG10 ALG10B ALG11 ALG12 ALG13 ALG14 ALG2 ALG3 ALG5 ALG6 ALG8 ALG9 ALKBH1 ALKBH2 ALKBH3 ALKBH4 ALKBH5 ALKBH6 ALKBH7 ALKBH8 ALMS1
ALOX12B ALOX5 ALOXE3 ALPK2 ALS2 ALYREF AMACR AMBP AMD1 AMDHD1 AMER1 AMFR AMIGO2 AMMECR1L AMN AMN1 AMOTL2 AMPD1 AMPD2 AMPD3 AMZ2 ANAPC1 ANAPC10 ANAPC11 ANAPC13
ANAPC15 ANAPC16 ANAPC2 ANAPC4 ANAPC5 ANAPC7 ANG ANGEL1 ANGEL2 ANGPTL2 ANGPTL3 ANGPTL4 ANGPTL6 ANGPTL8 ANK1 ANK3 ANKAR ANKDD1A ANKEF1 ANKFY1 ANKH ANKHD1 ANKHD1-EIF4EBP3 ANKIB1 ANKLE2
ANKMY1 ANKMY2 ANKRA2 ANKRD1 ANKRD10 ANKRD11 ANKRD12 ANKRD13A ANKRD13B ANKRD13C ANKRD13C-DT ANKRD13D ANKRD16 ANKRD17 ANKRD18A ANKRD18B ANKRD20A3P ANKRD20A4P ANKRD23 ANKRD24 ANKRD26 ANKRD27 ANKRD28 ANKRD29 ANKRD31
ANKRD34A ANKRD36 ANKRD36B ANKRD36C ANKRD37 ANKRD39 ANKRD40 ANKRD40CL ANKRD42 ANKRD44 ANKRD46 ANKRD50 ANKRD52 ANKRD53 ANKRD54 ANKRD63 ANKRD9 ANKS1A ANKS1B ANKS3 ANKS4B ANKS6 ANKUB1 ANKZF1 ANLN
ANO10 ANO4 ANO6 ANO7 ANO8 ANO9 ANP32A ANP32B ANP32E ANPEP ANTKMT ANTXR1 ANTXR2 ANXA11 ANXA2 ANXA2R ANXA3 ANXA4 ANXA5 ANXA6 ANXA8L1 ANXA9 AOAH AOC3 AOPEP
AOX1 AP1AR AP1B1 AP1G1 AP1G2 AP1M1 AP1S1 AP1S2 AP1S3 AP2A1 AP2A2 AP2B1 AP2M1 AP2S1 AP3B1 AP3B2 AP3D1 AP3M1 AP3M2 AP3S1 AP3S2 AP4B1 AP4E1 AP4M1 AP4S1
AP5B1 AP5M1 AP5S1 AP5Z1 APAF1 APBA1 APBA3 APBB1 APBB1IP APBB2 APBB3 APC APC2 APCDD1L APEH APEX1 APH1A APH1B API5 APLF APLP1 APLP2 APMAP APOA1 APOA2
APOA5 APOB APOBEC1 APOBEC3B APOBEC3C APOBEC3D APOC2 APOC3 APOC4 APOE APOF APOL1 APOL2 APOLD1 APOM APOO APP APPBP2 APPL1 APPL2 APRT APTX AQP1 AQP7 AQR
AR ARAF ARAP1 ARAP3 ARB2A ARC ARCN1 AREL1 ARF1 ARF3 ARF4 ARF5 ARF6 ARFGAP1 ARFGAP2 ARFGAP3 ARFGEF1 ARFGEF2 ARFIP1 ARFIP2 ARFRP1 ARG1 ARGLU1 ARHGAP1 ARHGAP11A
ARHGAP11B ARHGAP12 ARHGAP17 ARHGAP18 ARHGAP19 ARHGAP20 ARHGAP21 ARHGAP22 ARHGAP23 ARHGAP24 ARHGAP26 ARHGAP27 ARHGAP29 ARHGAP31 ARHGAP4 ARHGAP40 ARHGAP42 ARHGAP44 ARHGAP45 ARHGAP5 ARHGDIA ARHGDIB ARHGEF1 ARHGEF10 ARHGEF10L
ARHGEF11 ARHGEF12 ARHGEF16 ARHGEF17 ARHGEF18 ARHGEF19 ARHGEF2 ARHGEF25 ARHGEF26 ARHGEF28 ARHGEF3 ARHGEF37 ARHGEF38 ARHGEF39 ARHGEF4 ARHGEF7 ARHGEF9 ARID1A ARID1B ARID2 ARID3A ARID3B ARID4A ARID4B ARID5A
ARID5B ARIH1 ARIH2 ARK2N ARL10 ARL14EP ARL15 ARL16 ARL2 ARL2-SNX15 ARL2BP ARL3 ARL4A ARL4C ARL4D ARL5A ARL5B ARL6 ARL6IP1 ARL6IP4 ARL6IP5 ARL6IP6 ARL8B ARMC1 ARMC10
ARMC12 ARMC2 ARMC3 ARMC5 ARMC6 ARMC7 ARMC8 ARMC9 ARMCX4 ARMCX5 ARMH1 ARMH3 ARMH4 ARNT ARNT2 ARPC1A ARPC1B ARPC2 ARPC3 ARPC4 ARPC4-TTLL3 ARPC5 ARPC5L ARPIN ARPIN-AP3S2
ARPP19 ARPP21 ARRB1 ARRB2 ARRDC1 ARRDC2 ARRDC3 ARRDC4 ARSA ARSB ARSD ARSF ARSG ARSI ARSK ART4 ARTN ARV1 ASAH1 ASAH2B ASAP1 ASAP2 ASB1 ASB16 ASB3
ASB6 ASB7 ASB8 ASCC1 ASCC2 ASCC3 ASDURF ASF1B ASGR1 ASGR2 ASH1L ASH2L ASIC1 ASIC3 ASL ASMTL ASNS ASNSD1 ASPH ASPHD1 ASPHD2 ASPM ASPSCR1 ASRGL1 ASS1
ASTE1 ASTN2 ASXL1 ASXL2 ATAD1 ATAD2 ATAD2B ATAD3A ATAD3B ATAD3C ATAD5 ATAT1 ATE1 ATF1 ATF2 ATF3 ATF4 ATF5 ATF6 ATF7-NPFF ATF7IP ATF7IP2 ATG10 ATG101 ATG12
ATG13 ATG14 ATG16L1 ATG16L2 ATG2A ATG2B ATG3 ATG4B ATG4D ATG5 ATG7 ATG9A ATIC ATL1 ATL2 ATM ATMIN ATN1 ATOH8 ATOSA ATOSB ATOX1 ATP10A ATP10B ATP10D
ATP11A ATP11B ATP11C ATP13A1 ATP13A2 ATP13A3 ATP13A4 ATP1A1 ATP1B1 ATP1B2 ATP1B3 ATP23 ATP2A2 ATP2B1 ATP2B4 ATP2C1 ATP4A ATP5F1A ATP5F1B ATP5F1C ATP5F1E ATP5IF1 ATP5MC1 ATP5MC2 ATP5MC3
ATP5ME ATP5MF ATP5MF-PTCD1 ATP5MG ATP5MJ ATP5MK ATP5PD ATP5PF ATP5PO ATP6AP2 ATP6V0A1 ATP6V0A2 ATP6V0B ATP6V0C ATP6V0D1 ATP6V0E1 ATP6V0E2 ATP6V1A ATP6V1B2 ATP6V1C1 ATP6V1C2 ATP6V1D ATP6V1E1 ATP6V1E2 ATP6V1F
ATP6V1G1 ATP6V1G2 ATP6V1G2-DDX39B ATP6V1H ATP7A ATP7B ATP8B1 ATPAF2 ATPSCKMT ATR ATRAID ATRIP ATRNL1 ATXN1 ATXN10 ATXN1L ATXN2 ATXN2L ATXN3 ATXN7 ATXN7L1 ATXN7L3 ATXN7L3B AUH AUNIP
AUP1 AURKA AURKAIP1 AUTS2 AVEN AVIL AVL9 AVPI1 AVPR1A AXDND1 AXIN1 AXIN2 AXL AZI2 AZIN1 B3GALNT1 B3GALNT2 B3GALT4 B3GALT6 B3GAT3 B3GLCT B3GNT2 B3GNT4 B4GALNT1 B4GALNT2
B4GALT2 B4GALT3 B4GALT4 B4GALT5 B4GALT6 B4GALT7 B4GAT1 B9D1 B9D2 BAALC BABAM1 BACE1 BACH1 BACH2 BAD BAG1 BAG3 BAG4 BAG5 BAG6 BAHCC1 BAIAP2 BAIAP2L1 BAIAP2L2 BAIAP3
BAK1 BAMBI BANF1 BANP BAP1 BAP18 BARD1 BARHL1 BASP1 BATF2 BATF3 BAX BAZ1A BAZ1B BAZ2A BAZ2B BBC3 BBIP1 BBLN BBOF1 BBOX1 BBS1 BBS10 BBS2 BBS4
BBS7 BBX BCAM BCAN BCAP29 BCAP31 BCAR1 BCAR3 BCAS2 BCAT1 BCAT2 BCCIP BCDIN3D BCKDHA BCKDHB BCKDK BCL10 BCL11A BCL2 BCL2L1 BCL2L11 BCL2L12 BCL2L13 BCL2L14 BCL2L2
BCL3 BCL6 BCL6B BCL7A BCL7B BCL7C BCL9 BCL9L BCLAF1 BCO1 BCO2 BCOR BCORL1 BCR BCS1L BDH1 BDKRB1 BDKRB2 BDNF BDP1 BEAN1 BECN1 BEND3 BEND6 BEND7
BEST1 BEST3 BET1L BEX3 BFAR BFSP1 BHLHA15 BHLHE40 BHLHE41 BICD1 BICD2 BICDL1 BICRA BICRAL BID BIN1 BIN3 BIRC2 BIRC3 BIRC5 BIRC6 BIRC7 BIVM BKGD BLCAP
BLM BLMH BLOC1S1 BLOC1S2 BLOC1S3 BLOC1S4 BLOC1S5 BLOC1S5-TXNDC5 BLOC1S6 BLTP1 BLTP2 BLTP3A BLTP3B BLVRA BLVRB BLZF1 BMAL1 BMAL2 BMF BMI1 BMP1 BMP2K BMP3 BMP4 BMP6
BMPR1A BMPR2 BMS1 BNC2 BNIP1 BNIP2 BNIP3 BNIP3L BOC BOD1 BOD1L1 BOK BOLA1 BOLA3 BOLL BOP1 BORA BORCS5 BORCS7 BORCS7-ASMT BORCS8 BPGM BPHL BPIFB1 BPIFB2
BPNT1 BPNT2 BPTF BRAF BRAP BRAT1 BRCA1 BRCA2 BRD1 BRD10 BRD2 BRD3 BRD3OS BRD4 BRD7 BRD9 BRF1 BRF2 BRI3 BRI3BP BRIX1 BRK1 BRME1 BRMS1 BRMS1L
BROX BRPF1 BRPF3 BRSK2 BRWD1 BRWD3 BSCL2 BSDC1 BSG BSN BSX BTAF1 BTBD1 BTBD10 BTBD16 BTBD19 BTBD3 BTBD7 BTBD8 BTBD9 BTF3 BTF3L4 BTG1 BTG2 BTG3
BTG4 BTK BTNL8 BTRC BUB1 BUB1B BUB3 BUD13 BUD23 BUD31 BYSL BZW1 BZW2 C10orf143 C10orf90 C11orf21 C11orf24 C11orf52 C11orf65 C11orf68 C11orf71 C11orf91 C11orf96 C11orf98 C12orf57
C12orf76 C14orf119 C14orf93 C15orf40 C15orf61 C16orf46 C16orf86 C16orf95 C17orf100 C17orf107 C17orf58 C17orf67 C17orf75 C18orf21 C18orf32 C18orf54 C19orf12 C19orf25 C19orf44 C19orf47 C19orf48P C19orf53 C19orf73 C1D C1GALT1
C1GALT1C1 C1GALT1C1L C1orf105 C1orf122 C1orf159 C1orf167 C1orf174 C1orf21 C1orf210 C1orf216 C1orf226 C1orf35 C1orf52 C1orf53 C1orf56 C1orf74 C1QBP C1QL4 C1QTNF2 C1QTNF6 C1QTNF9B C1RL C1S C20orf141 C20orf96
C21orf58 C21orf91 C22orf23 C22orf46P C2CD2 C2CD2L C2CD3 C2CD5 C2orf15 C2orf42 C2orf68 C2orf69 C2orf72 C2orf76 C2orf81 C2orf92 C3 C3orf38 C3orf52 C3orf86P C4BPA C4BPB C4orf33 C4orf36 C4orf46
C5 C5AR1 C5AR2 C5orf15 C5orf22 C5orf24 C5orf34 C5orf63 C6orf120 C6orf132 C6orf141 C6orf47 C6orf52 C6orf62 C6orf89 C7orf25 C7orf57 C8A C8B C8G C8orf33 C8orf34 C8orf44 C8orf58 C8orf76
C8orf82 C8orf88 C9 C9orf40 C9orf43 C9orf72 C9orf78 C9orf85 CA10 CA11 CA13 CA4 CA5A CA7 CA8 CAAP1 CAB39 CAB39L CABCOCO1 CABIN1 CABLES1 CABLES2 CABP1 CABYR CACFD1
CACHD1 CACNA1A CACNA1B CACNA1C CACNA1D CACNA1E CACNA1G CACNA1H CACNA2D4 CACNB1 CACNB3 CACNB4 CACTIN CACUL1 CACYBP CAD CADM1 CADM4 CADPS CADPS2 CAGE1 CALB1 CALB2 CALCOCO1 CALCRL
CALD1 CALHM2 CALHM5 CALM1 CALM2 CALM3 CALR CALR3 CALU CAMK1 CAMK1G CAMK2B CAMK2D CAMK2G CAMK2N1 CAMK4 CAMKK1 CAMKK2 CAMKMT CAMKV CAMLG CAMSAP1 CAMTA1 CAMTA2 CAND1
CANT1 CANX CAP1 CAP2 CAPG CAPN1 CAPN10 CAPN14 CAPN15 CAPN2 CAPN7 CAPN8 CAPNS1 CAPRIN1 CAPRIN2 CAPS CAPS2 CAPZA1 CAPZA2 CAPZB CARD10 CARD19 CARD8 CARD9 CARF
CARHSP1 CARINH CARM1 CARMIL1 CARMIL2 CARNMT1 CARS1 CARS2 CASC3 CASD1 CASK CASKIN2 CASP2 CASP3 CASP4 CASP6 CASP7 CASP8 CASP9 CAST CASTOR1 CASTOR3P CASZ1 CAT CATSPER1
CATSPER4 CATSPERD CATSPERE CATSPERG CAV1 CAV2 CAVIN3 CBFA2T2 CBFB CBL CBLL1 CBLN3 CBR1 CBR4 CBS CBX1 CBX2 CBX3 CBX4 CBX5 CBX6 CBX8 CBY1 CC2D1A CC2D1B
CC2D2B CCAR2 CCDC102B CCDC106 CCDC107 CCDC110 CCDC112 CCDC117 CCDC12 CCDC121 CCDC124 CCDC125 CCDC126 CCDC127 CCDC13 CCDC134 CCDC136 CCDC137 CCDC138 CCDC14 CCDC142 CCDC144NL CCDC146 CCDC148 CCDC149
CCDC15 CCDC150 CCDC157 CCDC159 CCDC163 CCDC170 CCDC171 CCDC174 CCDC18 CCDC181 CCDC183 CCDC186 CCDC192 CCDC198 CCDC22 CCDC24 CCDC25 CCDC28A CCDC28A-AS1 CCDC28B CCDC3 CCDC30 CCDC34 CCDC38 CCDC39
CCDC40 CCDC42 CCDC47 CCDC51 CCDC57 CCDC6 CCDC61 CCDC62 CCDC68 CCDC69 CCDC7 CCDC71 CCDC71L CCDC74A CCDC77 CCDC78 CCDC8 CCDC82 CCDC83 CCDC85A CCDC85C CCDC86 CCDC87 CCDC88A CCDC88B
CCDC88C CCDC9 CCDC91 CCDC92 CCDC97 CCDC9B CCER1 CCHCR1 CCL15 CCL15-CCL14 CCL20 CCL26 CCL28 CCL7 CCM2 CCN1 CCN2 CCN3 CCN4 CCN5 CCNA1 CCNB1 CCNC CCND1 CCND2
CCND3 CCNDBP1 CCNE1 CCNE2 CCNF CCNG2 CCNH CCNI CCNJ CCNJL CCNK CCNL1 CCNL2 CCNO CCNQ CCNT1 CCNY CCNYL1 CCP110 CCPG1 CCR1 CCS CCSAP CCSER2 CCT2
CCT3 CCT4 CCT5 CCT6A CCT6B CCT7 CCT8 CCZ1 CCZ1B CD109 CD151 CD163L1 CD164 CD19 CD22 CD248 CD274 CD276 CD2BP2 CD300LG CD302 CD320 CD37 CD3D CD44
CD46 CD47 CD55 CD58 CD59 CD6 CD63 CD68 CD70 CD72 CD74 CD82 CD83 CD9 CD99 CD99L2 CDA CDC14A CDC14B CDC16 CDC20 CDC25A CDC25B CDC25C CDC26
CDC34 CDC37 CDC37L1 CDC40 CDC42 CDC42BPA CDC42BPB CDC42EP1 CDC42EP3 CDC42EP4 CDC42EP5 CDC42SE1 CDC42SE2 CDC45 CDC50A CDC6 CDC7 CDC73 CDCA2 CDCA3 CDCA4 CDCA5 CDCA7L CDCA8 CDCP1
CDH11 CDH13 CDH2 CDH23 CDH24 CDH26 CDH6 CDH7 CDHR3 CDHR4 CDIN1 CDIP1 CDIPT CDK1 CDK11A CDK11B CDK12 CDK13 CDK15 CDK16 CDK17 CDK18 CDK19 CDK20 CDK2AP1
CDK2AP2 CDK4 CDK5 CDK5R1 CDK5RAP1 CDK5RAP3 CDK6 CDK7 CDK8 CDK9 CDKAL1 CDKL1 CDKL2 CDKL3 CDKL4 CDKL5 CDKN1A CDKN1B CDKN1C CDKN2A CDKN2AIP CDKN2C CDKN2D CDKN3 CDNF
CDO1 CDON CDPF1 CDR2 CDS2 CDT1 CDV3 CDYL CDYL2 CEACAM1 CEACAM7 CEBPA CEBPB CEBPD CEBPZ CELF1 CELF6 CELSR1 CELSR2 CELSR3 CEMIP2 CEMP1 CENATAC CENPA CENPB
CENPBD1P CENPC CENPF CENPH CENPI CENPL CENPM CENPN CENPO CENPP CENPQ CENPS CENPS-CORT CENPT CENPU CENPW CENPX CEP104 CEP112 CEP120 CEP126 CEP135 CEP164 CEP170 CEP170B
CEP19 CEP192 CEP250 CEP290 CEP295 CEP350 CEP41 CEP55 CEP57 CEP57L1 CEP63 CEP68 CEP70 CEP72 CEP76 CEP78 CEP83 CEP85 CEP89 CEP95 CEPT1 CERCAM CERS2 CERS4 CERS5
CERS6 CERT1 CES2 CES5A CETN2 CETN3 CFAP119 CFAP20 CFAP206 CFAP210 CFAP263 CFAP276 CFAP298 CFAP298-TCP10L CFAP300 CFAP36 CFAP410 CFAP43 CFAP46 CFAP52 CFAP53 CFAP54 CFAP57 CFAP61 CFAP68
CFAP69 CFAP73 CFAP74 CFAP91 CFAP92 CFAP96 CFAP97 CFAP99 CFB CFDP1 CFL1 CFL2 CFLAR CGB7 CGGBP1 CGN CGRRF1 CH25H CHAC1 CHAF1A CHAMP1 CHCHD1 CHCHD10 CHCHD2 CHCHD3
CHCHD4 CHCHD5 CHCHD6 CHCHD7 CHCT1 CHD1 CHD1L CHD2 CHD3 CHD4 CHD6 CHD7 CHD8 CHD9 CHDH CHEK1 CHEK2 CHERP CHFR CHI3L2 CHIC2 CHID1 CHIT1 CHKA CHKB
CHKB-CPT1B CHLSN CHML CHMP1A CHMP1B CHMP2A CHMP2B CHMP3 CHMP4A CHMP4B CHMP4C CHMP5 CHMP7 CHN1 CHN2 CHODL CHORDC1 CHP1 CHPF CHPF2 CHPT1 CHRAC1 CHRM3 CHRNA1 CHRNA7
CHRNB1 CHRNB2 CHRNB4 CHST10 CHST11 CHST12 CHST14 CHST15 CHST7 CHSY1 CHTF8 CHTOP CHUK CHURC1 CHURC1-FNTB CIAO1 CIAO2A CIAO2B CIAO3 CIAPIN1 CIB1 CIB2 CIB4 CIC CIDEC
CILK1 CIMAP1C CIMAP2 CIMIP2C CIMIP5 CIMIP6 CINP CIP2A CIPC CIRBP CIRSR CISD1 CISD2 CISD3 CISH CIT CITED1 CITED2 CITED4 CIZ1 CKAP2L CKAP4 CKAP5 CKB CKLF
CKLF-CMTM1 CKS1B CKS2 CLASP1 CLASP2 CLASRP CLBA1 CLCC1 CLCF1 CLCN2 CLCN3 CLCN5 CLCN6 CLCN7 CLDN1 CLDN10 CLDN14 CLDN16 CLDN23 CLDN4 CLDN6 CLDND1 CLDND2 CLEC16A CLEC1A
CLEC2D CLGN CLHC1 CLIC1 CLIC3 CLIC4 CLINT1 CLIP1 CLK1 CLK2 CLK3 CLMP CLN5 CLN6 CLN8 CLNS1A CLOCK CLP1 CLPB CLPP CLPSL2 CLPTM1 CLPTM1L CLPX CLRN3
CLSPN CLSTN1 CLTA CLTB CLTC CLU CLUH CLUL1 CLXN CLYBL CMAS CMBL CMC1 CMC2 CMIP CMPK2 CMSS1 CMTM1 CMTM2 CMTM3 CMTM4 CMTM6 CMTM7 CMTM8 CMTR1
CMTR2 CNBD2 CNBP CNDP2 CNEP1R1 CNGA1 CNGA4 CNIH1 CNIH2 CNIH3 CNKSR1 CNKSR3 CNN1 CNN2 CNN3 CNNM2 CNNM3 CNOT1 CNOT10 CNOT11 CNOT12 CNOT2 CNOT3 CNOT4 CNOT6
CNOT6L CNOT7 CNOT8 CNOT9 CNP CNPPD1 CNPY2 CNPY4 CNRIP1 CNST CNTD1 CNTLN CNTN2 CNTNAP2 CNTRL CNTROB COA1 COA3 COA4 COA5 COA6 COA7 COA8 COASY COCH
COG1 COG2 COG3 COG4 COG5 COG6 COG7 COG8 COIL COL12A1 COL13A1 COL16A1 COL17A1 COL19A1 COL1A1 COL21A1 COL27A1 COL4A2 COL5A1 COL5A3 COL6A1 COL6A2 COL6A3 COL8A1 COL8A2
COL9A2 COL9A3 COLEC11 COLGALT1 COMMD1 COMMD10 COMMD2 COMMD3 COMMD3-BMI1 COMMD4 COMMD5 COMMD6 COMMD7 COMMD8 COMT COMTD1 COP1 COPA COPB1 COPB2 COPE COPG1 COPG2 COPS2 COPS3
COPS4 COPS5 COPS6 COPS7A COPS7B COPS8 COPS9 COPZ1 COPZ2 COQ10A COQ10B COQ3 COQ4 COQ5 COQ6 COQ7 COQ8A COQ8B COQ9 CORIN CORO1A CORO1B CORO1C CORO2A CORO2B
CORO6 CORO7 CORO7-PAM16 COTL1 COX10 COX14 COX15 COX16 COX17 COX18 COX19 COX20 COX4I1 COX5A COX5B COX6A2 COX6B1 COX7A2 COX7A2L COX7B COX7C COX8A COXFA4 COXFA4L3 CP
CPA4 CPAP CPB2 CPD CPE CPEB1 CPEB2 CPEB3 CPEB4 CPED1 CPLANE1 CPLANE2 CPLX2 CPNE1 CPNE2 CPNE7 CPNE8 CPOX CPQ CPS1 CPSF1 CPSF2 CPSF3 CPSF4 CPSF4L
CPSF6 CPSF7 CPT1C CPT2 CPTP CPZ CR1L CRACD CRACDL CRACR2B CRADD CRAMP1 CRAT CRB3 CRBN CRCP CREB1 CREB3 CREB3L2 CREB3L4 CREB5 CREBBP CREBL2 CREBRF CREBZF
CREG2 CRELD1 CRELD2 CREM CRHR1 CRIM1 CRIP1 CRIP2 CRIPAK CRIPT CRIPTO CRISPLD2 CRK CRKL CRLF1 CRLF3 CRLS1 CRMP1 CRNKL1 CROCC CROT CRPPA CRTAP CRTC2 CRTC3
CRY1 CRY2 CRYBG1 CRYBG2 CRYBG3 CRYL1 CRYM CRYZ CRYZL1 CS CSAD CSF1 CSF2RA CSF3 CSGALNACT1 CSGALNACT2 CSK CSKMT CSMD2 CSNK1A1 CSNK1D CSNK1E CSNK1G1 CSNK1G2 CSNK1G3
CSNK2A1 CSNK2A2 CSNK2B CSPG4 CSPG5 CSPP1 CSRNP1 CSRNP2 CSRP1 CSRP2 CST3 CSTB CSTF1 CSTF2 CSTF2T CSTF3 CSTPP1 CT62 CTBP1 CTBP2 CTBS CTC1 CTCF CTDNEP1 CTDP1
CTDSP1 CTDSP2 CTDSPL CTH CTHRC1 CTIF CTNNA1 CTNNAL1 CTNNB1 CTNNBIP1 CTNNBL1 CTNND1 CTNS CTPS1 CTPS2 CTR9 CTSA CTSB CTSC CTSD CTSF CTSH CTSL CTSS CTSV
CTSZ CTTN CTTNBP2NL CTU1 CTU2 CTXN2 CUEDC1 CUEDC2 CUL2 CUL3 CUL4A CUL4B CUL5 CUL7 CUL9 CUTA CUTC CUX1 CWC22 CWC25 CWC27 CWF19L1 CWF19L2 CXADR CXCL1
CXCL12 CXCL16 CXCL17 CXCL2 CXCL3 CXCL6 CXCL8 CXorf38 CXXC1 CXXC5 CYB561 CYB561A3 CYB561D1 CYB561D2 CYB5A CYB5B CYB5D1 CYB5D2 CYB5R3 CYB5R4 CYB5R5 CYBA CYBC1 CYBRD1 CYC1
CYCS CYFIP1 CYFIP2 CYGB CYLD CYP17A1 CYP1A1 CYP1B1 CYP20A1 CYP24A1 CYP26A1 CYP26B1 CYP27A1 CYP27B1 CYP2E1 CYP2R1 CYP2U1 CYP46A1 CYP4A11 CYP4F11 CYP4F12 CYP4F3 CYP4V2 CYP51A1 CYP8B1
CYREN CYRIB CYSTM1 CYTH1 CYTH2 CYTH3 CYTH4 CYTL1 CZIB D2HGDH DAAM1 DAB1 DAB2 DAB2IP DACT1 DACT3 DAD1 DAGLA DAGLB DALRD3 DAO DAP3 DAPK1 DAPK2 DAPK3
DARS1 DARS2 DAXX DAZAP1 DAZAP2 DAZL DBF4 DBF4B DBI DBN1 DBNDD1 DBNDD2 DBNL DBP DBR1 DBT DCAF1 DCAF11 DCAF12 DCAF13 DCAF15 DCAF16 DCAF17 DCAF4 DCAF5
DCAF6 DCAF7 DCAF8 DCAKD DCBLD1 DCBLD2 DCDC2 DCHS2 DCK DCLK1 DCLK2 DCLRE1A DCLRE1B DCLRE1C DCN DCP1A DCP1B DCP2 DCPH1 DCTN1 DCTN2 DCTN5 DCTPP1 DCUN1D2 DCUN1D3
DCUN1D4 DCUN1D5 DCXR DDA1 DDAH1 DDAH2 DDB1 DDB2 DDHD1 DDHD2 DDI2 DDIAS DDIT3 DDIT4 DDIT4L DDOST DDR1 DDX1 DDX10 DDX11 DDX18 DDX19A DDX19B DDX21 DDX23
DDX24 DDX25 DDX27 DDX31 DDX39A DDX39B DDX3X DDX3Y DDX41 DDX42 DDX46 DDX47 DDX49 DDX5 DDX50 DDX51 DDX52 DDX54 DDX55 DDX56 DDX59 DDX6 DDX60 DDX60L DEAF1
DECR1 DECR2 DEDD DEDD2 DEF6 DEF8 DEGS1 DEK DELE1 DEMA1 DENND10 DENND1B DENND2A DENND2B DENND2D DENND3 DENND4A DENND4B DENND4C DENND5A DENND5B DENND6A DENND6B DENR DEPDC1
DEPDC1B DEPDC4 DEPDC5 DEPDC7 DEPP1 DERA DERL1 DERL2 DERL3 DERPC DES DESI1 DESI2 DET1 DEXI DFFA DFFB DGAT1 DGAT2 DGCR2 DGCR6L DGCR8 DGKA DGKD DGKE
DGKH DGKQ DGKZ DGLUCY DGUOK DHCR24 DHCR7 DHDDS DHFR DHFR2 DHODH DHPS DHRS1 DHRS11 DHRS12 DHRS13 DHRS2 DHRS3 DHRS4 DHRS4L2 DHRS7 DHRS7B DHTKD1 DHX15 DHX16
DHX29 DHX30 DHX32 DHX33 DHX34 DHX35 DHX36 DHX37 DHX38 DHX40 DHX57 DHX58 DHX8 DHX9 DIABLO DIAPH1 DIAPH3 DICER1 DIDO1 DIMT1 DIP2A DIP2B DIP2C-AS1 DIPK1A DIPK1B
DIPK2A DIS3 DIS3L DIS3L2 DISC1 DISP2 DISP3 DIXDC1 DKC1 DKK1 DKK2 DKK3 DKKL1 DLAT DLC1 DLD DLEU1 DLG1 DLG4 DLG5 DLGAP1 DLGAP2 DLGAP4 DLL1 DLL3
DLL4 DLST DLX1 DLX4 DMAC2 DMAC2L DMAP1 DMGDH DMKN DMPK DMTF1 DMTN DMWD DMXL1 DMXL2 DNA2 DNAAF1 DNAAF11 DNAAF19 DNAAF2 DNAAF3 DNAAF4 DNAAF5 DNAAF8 DNAAF9
DNAH10 DNAH11 DNAH14 DNAH2 DNAH7 DNAI1 DNAI4 DNAI7 DNAJA1 DNAJA2 DNAJA3 DNAJB1 DNAJB11 DNAJB12 DNAJB14 DNAJB2 DNAJB5 DNAJB6 DNAJB9 DNAJC1 DNAJC10 DNAJC11 DNAJC13 DNAJC14 DNAJC16
DNAJC17 DNAJC19 DNAJC2 DNAJC22 DNAJC24 DNAJC25 DNAJC25-GNG10 DNAJC27 DNAJC28 DNAJC3 DNAJC30 DNAJC5 DNAJC6 DNAJC7 DNAJC8 DNAL1 DNAL4 DNASE1 DNASE1L1 DNASE1L2 DNER DNLZ DNM1 DNM1L DNM2
DNM3 DNMBP DNMT1 DNMT3A DNMT3B DNPEP DNPH1 DNTTIP1 DNTTIP2 DOC2A DOCK10 DOCK11 DOCK4 DOCK5 DOCK6 DOCK7 DOCK8 DOCK9 DOHH DOK1 DOK4 DOK6 DOLK DOLPP1 DONSON
DOP1A DOP1B DORIP1 DOT1L DPAGT1 DPCD DPF1 DPF2 DPF3 DPH1 DPH3 DPH6 DPH7 DPM1 DPM2 DPM3 DPP3 DPP4 DPP8 DPP9 DPY19L1 DPY19L2 DPY19L3 DPY19L4 DPY30
DPYSL2 DPYSL3 DQX1 DR1 DRAM1 DRAM2 DRAP1 DRC10 DRC2 DRC3 DRC4 DRC8 DRC9 DRG1 DRG2 DROSHA DSC2 DSCC1 DSE DSEL DSG3 DSN1 DSP DST DSTN
DSTYK DTD1 DTD2 DTL DTNA DTNB DTWD1 DTWD2 DTX3L DTX4 DTYMK DUS1L DUS2 DUS3L DUS4L DUSP1 DUSP10 DUSP11 DUSP13B DUSP14 DUSP15 DUSP16 DUSP22 DUSP23 DUSP28
DUSP3 DUSP4 DUSP5 DUSP6 DUSP8 DUSP9 DUT DVL1 DVL2 DVL3 DXO DYM DYNC1H1 DYNC1I2 DYNC1LI1 DYNC1LI2 DYNC2H1 DYNC2I1 DYNC2I2 DYNLL1 DYNLRB2 DYNLT1 DYNLT2 DYNLT2B DYNLT3
DYNLT4 DYNLT5 DYRK1A DYRK1B DYRK2 DYRK3 DYRK4 DZANK1 DZIP1 DZIP1L DZIP3 E2F1 E2F3 E2F4 E2F5 E2F6 E2F7 E2F8 E4F1 EAF1 EAF2 EAPP EARS2 EBAG9 EBF1
EBF3 EBF4 EBI3 EBNA1BP2 EBP EBPL ECD ECE1 ECE2 ECH1 ECHDC1 ECHDC2 ECI1 ECI2 ECPAS ECSIT ECT2 ECT2L EDARADD EDC3 EDC4 EDEM1 EDEM2 EDEM3 EDF1
EDN1 EDRF1 EEA1 EED EEF1A1 EEF1AKMT1 EEF1AKMT2 EEF1AKMT3 EEF1AKMT4 EEF1AKMT4-ECE2 EEF1B2 EEF1D EEF1E1 EEF1E1-BLOC1S5 EEF2 EEF2K EEF2KMT EEFSEC EEIG1 EEIG2 EEPD1 EFCAB11 EFCAB13 EFCAB14 EFCAB7
EFEMP1 EFEMP2 EFHB EFHC1 EFHD1 EFHD2 EFL1 EFNA1 EFNA3 EFNA4 EFNB1 EFNB3 EFR3A EFR3B EFS EFTUD2 EGFL7 EGFL8 EGFLAM EGFR EGLN2 EGR1 EGR2 EHBP1 EHBP1L1
EHD1 EHD2 EHD3 EHD4 EHHADH EHMT1 EI24 EID1 EID2B EID3 EIF1 EIF1AD EIF1AX EIF1AY EIF1B EIF2A EIF2AK1 EIF2AK2 EIF2AK3 EIF2AK4 EIF2B1 EIF2B2 EIF2B4 EIF2B5 EIF2D
EIF2S1 EIF2S2 EIF2S3 EIF3A EIF3B EIF3D EIF3F EIF3G EIF3H EIF3I EIF3J EIF3L EIF3M EIF4A1 EIF4A2 EIF4A3 EIF4B EIF4E EIF4E1B EIF4E2 EIF4E3 EIF4EBP1 EIF4EBP2 EIF4EBP3 EIF4ENIF1
EIF4G1 EIF4G2 EIF4G3 EIF4H EIF5 EIF5A EIF5A2 EIF5B EIF6 EIPR1 ELAC1 ELAC2 ELANE ELAPOR1 ELAPOR2 ELAVL1 ELF1 ELF2 ELFN1 ELFN2 ELK3 ELK4 ELL ELL2 ELL3
ELMO1 ELMOD1 ELMOD2 ELMOD3 ELOA ELOB ELOC ELOF1 ELOVL1 ELOVL3 ELOVL6 ELOVL7 ELP1 ELP2 ELP3 ELP5 ELP6 EMC1 EMC10 EMC3 EMC4 EMC6 EMC7 EMC8 EMC9
EME1 EME2 EMG1 EMID1 EMILIN1 EMILIN2 EML1 EML2 EML3 EML4 EML5 EML6 EMP1 EMP2 EMP3 EMX2 ENAH ENC1 ENDOD1 ENDOV ENGASE ENHO ENKD1 ENKUR ENO1
ENO2 ENO3 ENOPH1 ENOSF1 ENPP2 ENPP3 ENSA ENTPD2 ENTPD4 ENTPD5 ENTPD6 ENTPD7 ENTPD8 ENTR1 ENY2 EOGT EOLA1 EOLA2 EP300 EP400 EP400P1 EPAS1 EPB41 EPB41L1 EPB41L2
EPB41L4A EPB41L4B EPB41L5 EPB42 EPC1 EPC2 EPCAM EPG5 EPHA1 EPHA2 EPHA5 EPHB1 EPHB3 EPHB4 EPHX1 EPHX2 EPM2A EPM2AIP1 EPN1 EPN2 EPOR EPRS1 EPS15 EPS15L1 EPS8
EPS8L1 EPS8L2 EPS8L3 EPSTI1 ERAP1 ERAP2 ERBB2 ERBB3 ERBB4 ERBIN ERC1 ERCC1 ERCC2 ERCC3 ERCC4 ERCC5 ERCC6 ERCC6L2 ERCC8 EREG ERF ERG ERG28 ERGIC1 ERGIC3
ERH ERI1 ERI2 ERI3 ERICH1 ERICH6 ERLEC1 ERLIN1 ERLIN2 ERLN ERMARD ERMP1 ERN1 ERO1A ERO1B ERP29 ERP44 ERRFI1 ERV3-1 ERVK3-1 ESAM ESCO1 ESCO2 ESD ESF1
ESPL1 ESPN ESR1 ESR2 ESRP2 ESRRA ESS2 ESYT1 ESYT2 ESYT3 ETAA1 ETF1 ETFA ETFBKMT ETFDH ETFRF1 ETHE1 ETNK1 ETNK2 ETNPPL ETS1 ETS2 ETV2 ETV3 ETV4
ETV5 ETV6 ETV7 EVA1A EVA1B EVA1C EVC EVC2 EVI2A EVI5 EVI5L EVL EVPL EVX1 EWSR1 EXD1 EXD2 EXD3 EXO1 EXO5 EXOC1 EXOC1L EXOC2 EXOC3 EXOC3L1
EXOC3L4 EXOC4 EXOC5 EXOC6 EXOC6B EXOC7 EXOC8 EXOG EXOSC1 EXOSC10 EXOSC2 EXOSC3 EXOSC4 EXOSC5 EXOSC6 EXOSC7 EXOSC8 EXPH5 EXT1 EXT2 EXTL2 EXTL3 EYA3 EYS EZH1
EZH2 EZR F10 F11 F12 F2 F2R F2RL1 F3 F7 F8 FAABTP FAAP100 FAAP20 FAAP24 FABP1 FABP3 FABP5 FADD FADS1 FADS2 FADS3 FADS6 FAF1 FAF2
FAH FAHD1 FAHD2A FAIM FAM107B FAM110A FAM110B FAM110C FAM111A FAM111B FAM114A1 FAM114A2 FAM117A FAM117B FAM120A FAM120A2P FAM120AOS FAM120B FAM120C FAM131B FAM131C FAM133B FAM135A FAM13A FAM13B
FAM13C FAM149B1 FAM151B FAM156A FAM161A FAM162A FAM167A FAM168A FAM168B FAM169A FAM171A2 FAM171B FAM174A FAM177A1 FAM182B FAM184A FAM185A FAM186A FAM187A FAM193A FAM193B FAM20A FAM20C FAM216A FAM217B
FAM219A FAM219B FAM220A FAM221B FAM222A FAM222B FAM227A FAM227B FAM228B FAM229B FAM234A FAM234B FAM241A FAM241B FAM24B FAM32A FAM3A FAM3B FAM3C FAM3D FAM43A FAM47E FAM50B FAM53A FAM53B
FAM53C FAM76A FAM76B FAM78A FAM81A FAM86B1 FAM86C1P FAM89A FAM8A1 FAM91A1 FAN1 FANCA FANCB FANCC FANCD2 FANCE FANCG FANCI FANCL FANCM FANK1 FAP FAR1 FAR2 FARP1
FARP2 FARS2 FARSA FAS FASTK FASTKD1 FASTKD4 FASTKD5 FAT1 FAT4 FAU FAXC FBF1 FBH1 FBL FBLIM1 FBLN1 FBLN5 FBLN7 FBN1 FBN2 FBN3 FBRS FBRSL1 FBXL12
FBXL13 FBXL14 FBXL15 FBXL17 FBXL18 FBXL19 FBXL2 FBXL20 FBXL3 FBXL4 FBXL5 FBXL6 FBXL7 FBXL8 FBXL9P FBXO10 FBXO11 FBXO15 FBXO17 FBXO2 FBXO21 FBXO22 FBXO24 FBXO25 FBXO28
FBXO3 FBXO30 FBXO31 FBXO32 FBXO33 FBXO34 FBXO36 FBXO38 FBXO39 FBXO4 FBXO42 FBXO43 FBXO44 FBXO45 FBXO46 FBXO48 FBXO5 FBXO6 FBXO7 FBXO9 FBXW11 FBXW2 FBXW4 FBXW5 FBXW7
FBXW8 FBXW9 FCF1 FCGR2A FCGRT FCHO1 FCHO2 FCHSD1 FCHSD2 FCRLA FCSK FDFT1 FDPS FDX2 FDXACB1 FDXR FECH FEM1A FEM1B FEM1C FEN1 FER FERMT1 FERMT2 FERMT3
FERRY3 FES FEZ2 FGA FGD4 FGD6 FGF1 FGF18 FGF22 FGF5 FGF7 FGF9 FGFR1 FGFR2 FGFR3 FGFR4 FGFRL1 FGG FGGY FGL1 FH FHAD1 FHDC1 FHIP1B FHIT
FHL1 FHL2 FHL3 FHOD1 FHOD3 FIBCD1 FIBP FICD FIG4 FIGN FIGNL1 FILIP1L FIP1L1 FIRRM FIS1 FITM2 FIZ1 FJX1 FKBP10 FKBP14 FKBP15 FKBP1A FKBP1B FKBP2 FKBP3
FKBP4 FKBP7 FKBP8 FKRP FKTN FLAD1 FLCN FLII FLNA FLNB FLOT1 FLOT2 FLT1 FLT3LG FLVCR1 FLYWCH1 FLYWCH2 FMC1 FMN1 FMN2 FMNL1 FMNL2 FMNL3 FMO4 FMO5
FMR1 FN3K FN3KRP FNBP1 FNBP4 FNDC11 FNDC3A FNDC3B FNDC4 FNIP1 FNIP2 FNTA FNTB FOCAD FOLH1 FOS FOSB FOSL1 FOSL2 FOXA1 FOXA3 FOXC1 FOXD1 FOXD3 FOXF2
FOXI1 FOXJ1 FOXJ2 FOXJ3 FOXK2 FOXL1 FOXM1 FOXN2 FOXN3 FOXO1 FOXO3 FOXO6 FOXP1 FOXP2 FOXP4 FOXQ1 FOXR1 FOXRED1 FOXRED2 FPGS FPGT FPR1 FRA10AC1 FRAS1 FRAT1
FRAT2 FRG1 FRK FRMD3 FRMD4B FRMD5 FRMD6 FRMD8 FRRS1 FRS2 FRS3 FRY FRYL FSAF1 FSCN1 FSD1 FSD1L FSIP1 FSIP2 FST FSTL1 FSTL3 FTCD FTCDNL1 FTH1
FTL FTO FTSJ1 FTSJ3 FUBP3 FUCA1 FUCA2 FUNDC2 FUOM FURIN FUS FUT5 FUT6 FUT8 FUZ FXN FXR1 FXR2 FXYD2 FXYD3 FXYD5 FXYD6 FYCO1 FYN FYRD1
FYTTD1 FZD1 FZD2 FZD3 FZD4 FZD5 FZD6 FZD7 FZD8 FZD9 FZR1 G0S2 G2E3 G3BP1 G3BP2 G6PC3 G6PD GAA GAB1 GABARAP GABARAPL1 GABARAPL2 GABBR2 GABPA GABPB1
GABRA4 GABRB1 GABRB3 GABRE GADD45A GADD45B GADD45G GADD45GIP1 GADL1 GAK GALC GALE GALK1 GALK2 GALNS GALNT1 GALNT10 GALNT11 GALNT14 GALNT17 GALNT18 GALNT2 GALNT3 GALNT4 GALNTL6
GALT GAMT GAN GANAB GANC GAP43 GAPDH GAPVD1 GAR1 GAREM1 GAREM2 GARIN5A GARNL3 GARRE1 GARS1 GART GAS1 GAS2L1 GAS2L3 GAS7 GATA2 GATA6 GATAD1 GATAD2A GATAD2B
GATC GATM GBA1 GBA2 GBE1 GBF1 GBP2 GBX2 GCA GCAT GCC1 GCC2 GCFC2 GCHFR GCLC GCN1 GCNT1 GCNT2 GCNT3 GCSH GDA GDAP1 GDAP1L1 GDAP2 GDE1
GDF15 GDF5 GDF9 GDI1 GDI2 GDNF GDPD1 GDPD4 GDPD5 GDPGP1 GEM GEMIN2 GEMIN4 GEMIN5 GEMIN6 GEMIN7 GEMIN8 GEN1 GET1 GET3 GET4 GFAP GFER GFI1 GFI1B
GFM1 GFM2 GFOD1 GFOD2 GFPT1 GFPT2 GFUS GGA1 GGA2 GGACT GGCT GGCX GGH GGNBP2 GGPS1 GGT1 GGT7 GHDC GHITM GHRL GID4 GID8 GIGYF2 GIN1 GINM1
GINS1 GINS2 GINS3 GINS4 GIPC1 GIPC2 GIPR GIT1 GIT2 GJA5 GJB1 GJC1 GJC2 GK GKAP1 GLA GLB1 GLB1L GLCCI1 GLCE GLDN GLE1 GLG1 GLI1 GLI2
GLI3 GLI4 GLIPR1L2 GLIS2 GLIS3 GLMN GLMP GLO1 GLOD5 GLRA1 GLRB GLRX GLRX2 GLRX3 GLRX5 GLS GLS2 GLT8D1 GLT8D2 GLTP GLTPD2 GLUD1 GLUL GLYATL1 GLYCTK
GLYR1 GMCL1 GMDS GMEB1 GMEB2 GMFB GMNC GMNN GMPPB GMPS GNA11 GNA12 GNA13 GNAI1 GNAI2 GNAI3 GNAL GNAQ GNAS GNAT2 GNAZ GNB1 GNB1L GNB2 GNB4
GNB5 GNE GNG10 GNG12 GNG4 GNG5 GNG7 GNL1 GNL2 GNL3 GNL3L GNPAT GNPDA1 GNPDA2 GNPNAT1 GNPTG GNS GOLGA1 GOLGA2 GOLGA3 GOLGA4 GOLGA5 GOLGA7 GOLGA7B GOLGA8A
GOLGA8B GOLGB1 GOLIM4 GOLM2 GOLPH3 GOLPH3L GOLT1A GOLT1B GON4L GON7 GOPC GORASP1 GORASP2 GOSR1 GOSR2 GOT1 GOT2 GPA33 GPAA1 GPALPP1 GPAM GPANK1 GPAT3 GPATCH11 GPATCH2
GPATCH2L GPATCH3 GPATCH4 GPATCH8 GPBP1 GPBP1L1 GPC1 GPC6 GPCPD1 GPD1L GPD2 GPER1 GPHN GPHRA GPI GPN1 GPN2 GPN3 GPNMB GPR107 GPR108 GPR135 GPR137 GPR137B GPR137C
